cerebellum primordium
Mus musculus, Alliance of Genome Resources curated wild-type expression

Identifier: EMAPA:17074
Parent terms: part of metencephalon alar plate
Aspect: anatomical structure

Genes expressed here (227):
- Ube2e1: (TS20, RNA in situ) PMID:22783725
- Sbno1: (TS19, RNA in situ) PMID:17045962
- Kirrel3: (TS19, RNA in situ) PMID:15908127
- Stra6 (stimulated by retinoic acid gene 6): (TS19, RNA in situ) PMID:9203140
- H13: (TS20, RNA in situ) PMID:24063864
- Nr4a2: (TS20, immunohistochemistry) PMID:18282814
- Ascl1: (TS19, RNA in situ) PMID:20058311; (TS19, RNA in situ) PMID:18498101; 6 more
- Atoh1: (TS19, knock-in reporter) PMID:16202707; (TS19, knock-in reporter) PMID:25209290; 14 more
- Dvl3: (TS20, RNA in situ) PMID:16487141
- Olig3: (TS20, immunohistochemistry) PMID:11960707
- Adcyap1r1: (TS20, RNA in situ) PMID:12417650
- Mllt11: (TS20, knock-in reporter) PMID:38509451
- Cntnap2: (TS20, RT-PCR) PMID:28610618
- Mab21l1: (TS20, RNA in situ) PMID:10349626
- Fgfr4: (TS20, RT-PCR) PMID:19544582; (TS20, RNA in situ) PMID:19544582
- Irx1: (TS19, RNA in situ) PMID:11520674
- Plp1: (TS20, RNA in situ) PMID:7869079
- Tcf12: (TS20, RNA in situ) PMID:10548422; (TS20, RNA in situ) PMID:15018808
- Gap43: (TS20, RNA in situ) PMID:12106019; (TS20, immunohistochemistry) PMID:12106019
- Irx5 (Iroquois homeobox 5): (TS19, RNA in situ) PMID:11520674
- Slit1: (TS19, RNA in situ) PMID:10433822
- Tfap2a: (TS20, RNA in situ) PMID:19685247; (TS20, immunohistochemistry) PMID:28912684
- Slit2: (TS20, RNA in situ) PMID:14507778; (TS19, RNA in situ) PMID:10433822
- Uncx: (TS20, RNA in situ) PMID:9286595
- Elavl3 (ELAV like RNA binding protein 3): (TS20, immunohistochemistry) PMID:18522874
- Neurog2: (TS20, RNA in situ) PMID:18498101; (TS20, RNA in situ) PMID:20058311; 3 more
- Pax3: (TS19, RNA in situ) PMID:37298722; (TS19, RNA in situ) PMID:22187527; 1 more
- Pqbp1: (TS18, RNA in situ) PMID:16190883
- Srgap3: (TS20, RNA in situ) PMID:19137586
- Nedd9: (TS20, immunohistochemistry) PMID:18282814; (TS20, RNA in situ) PMID:18282814
- Bcl11a: (TS20, RNA in situ) PMID:15465497
- Rbm11: (TS18, RT-PCR) PMID:21984414
- Casp3: (TS20, immunohistochemistry) PMID:25528224; (TS19, immunohistochemistry) PMID:25528224
- Cbfa2t2: (TS20, RNA in situ) PMID:19618476
- Pafah1b2: (TS19, RNA in situ) PMID:22522921
- Fgf6: (TS20, RNA in situ) PMID:19544582
- Ppargc1a: (TS20, western) PMID:31266022
- Mir344b: (TS19, RNA in situ) PMID:27034842
- Robo3: (TS20, immunohistochemistry) PMID:30697732; (TS20, RNA in situ) PMID:14678835
- Inhbb: (TS20, RNA in situ) PMID:7821227
- Yap1: (TS20, immunohistochemistry) PMID:31586559
- Spry1: (TS20, RNA in situ) PMID:11731251
- Hes1 (hes family bHLH transcription factor 1): (TS19, RNA in situ) PMID:20547764; (TS20, RNA in situ) PMID:20547764
- Sorl1: (TS19, RNA in situ) PMID:9510025
- Prdm13: (TS19, RNA in situ) PMID:23639443
- Itpr1: (TS20, RNA in situ) PMID:9986730
- Dag1: (TS19, immunohistochemistry) PMID:17676646
- En1: (TS20, RNA in situ) PMID:2907320; (TS20, immunohistochemistry) PMID:1295725; 1 more
- Vegfb: (TS20, RNA in situ) PMID:10340753
- Gpc6: (TS20, RT-PCR) PMID:28610618
- Fgf17: (TS20, RNA in situ) PMID:19544582
- Dscam: (TS20, RNA in situ) PMID:12051741
- Etv4: (TS20, RNA in situ) PMID:19544582
- Cbfa2t3: (TS20, RNA in situ) PMID:19618476
- Wnt3: (TS20, RNA in situ) PMID:7687285; (TS20, RNA in situ) PMID:2001840; 2 more
- Gli2: (TS20, RNA in situ) PMID:8150204
- Fgfr3: (TS20, RT-PCR) PMID:19544582; (TS20, RNA in situ) PMID:19544582
- Ptf1a: (TS19, immunohistochemistry) PMID:23639443; (TS20, RNA in situ) PMID:11318877; 5 more
- Sox9 (SRY (sex determining region Y)-box 9): (TS20, immunohistochemistry) PMID:31586559
- Ccnd2: (TS20, RNA in situ) PMID:10101126
- Sct: (TS20, immunohistochemistry) PMID:15661652; (TS18, RNA in situ) PMID:15661652; 2 more
- Boc: (TS20, RNA in situ) PMID:11891987
- Barhl1: (TS20, RNA in situ) PMID:12175515
- Skor1: (TS20, RNA in situ) PMID:17292623
- Calu: (TS20, RNA in situ) PMID:22178608
- Pax8: (TS19, RNA in situ) PMID:1283313
- Fgf15: (TS20, RNA in situ) PMID:9310317; (TS20, RNA in situ) PMID:19544582
- Eomes: (TS20, RNA in situ) PMID:10473127
- Cntn2: (TS19, immunohistochemistry) PMID:8089271; (TS20, RNA in situ) PMID:11807022; 1 more
- Cacng4: (TS20, knock-in reporter) PMID:15677329
- Srgap2: (TS20, RNA in situ) PMID:19137586
- Pbx3: (TS20, RNA in situ) PMID:16434237
- Sp5 (trans-acting transcription factor 5): (TS18, RNA in situ) PMID:11071760
- Rbfox3: (TS20, immunohistochemistry) PMID:18522874
- En2: (TS18, RNA in situ) PMID:10354469; (TS20, immunohistochemistry) PMID:1295725; 3 more
- Zfp423: (TS18, knock-in reporter) PMID:20547764; (TS19, RNA in situ) PMID:20547764; 2 more
- Shox2: (TS18, RNA in situ) PMID:9466998; (TS20, RNA in situ) PMID:25528224; 1 more
- Rdh5: (TS18, RNA in situ) PMID:9539749
- Gprin1: (TS18, RNA in situ) PMID:18729205
- Srgap1: (TS20, RNA in situ) PMID:19137586
- Wwox (WW domain-containing oxidoreductase): (TS20, immunohistochemistry) PMID:15026124
- Neurog1 (neurogenin 1): (TS20, RNA in situ) PMID:18498101; (TS19, RNA in situ) PMID:18498101
- Gbx2 (gastrulation brain homeobox 2): (TS19, RNA in situ) PMID:8601031
- Ipo13: (TS19, immunohistochemistry) PMID:23605716
- Fscn1: (TS20, RNA in situ) PMID:15465486
- Myt1l: (TS20, RNA in situ) PMID:24214099
- Skor2: (TS20, immunohistochemistry) PMID:20004188; (TS20, immunohistochemistry) PMID:18522874; 2 more
- Foxo6: (TS20, RNA in situ) PMID:12857750
- Zic1: (TS20, RT-PCR) PMID:14667578
- Fgf1: (TS20, RNA in situ) PMID:19544582
- Tfap2b: (TS20, immunohistochemistry) PMID:28912684
- Foxp4: (TS20, immunohistochemistry) PMID:20951773
- Arnt2: (TS19, RNA in situ) PMID:12502753
- Cdh2: (TS20, immunohistochemistry) PMID:9240562
- Spry2: (TS20, RNA in situ) PMID:11731251; (TS20, RNA in situ) PMID:11960706
- Arnt: (TS19, RNA in situ) PMID:12502753
- Myf5: (TS19, knock-in reporter) PMID:8575308
- Chd7: (TS20, knock-in reporter) PMID:17334657; (TS20, RNA in situ) PMID:30277262
- Ctnnb1: (TS19, RNA in situ) PMID:37365500
- Tnk2: (TS20, RNA in situ) PMID:16750431
- Cend1: (TS20, immunohistochemistry) PMID:16949349
- Elavl4: (TS20, immunohistochemistry) PMID:18522874
- Nes: (TS20, immunohistochemistry) PMID:38526932
- Anp32a: (TS20, RT-PCR) PMID:28610618
- Hspa8: (TS20, immunohistochemistry) PMID:9122205
- Irx3: (TS19, RNA in situ) PMID:11520674; (TS20, immunohistochemistry) PMID:35935334
- Hmga2: (TS20, RNA in situ) PMID:9824208
- Gad2: (TS20, RNA in situ) PMID:10931484; (TS20, immunohistochemistry) PMID:18522874
- Npas3: (TS20, RNA in situ) PMID:10534623
- Lamc3: (TS18, immunohistochemistry) PMID:22222602
- Efna5: (TS20, immunohistochemistry) PMID:20738842
- Nkx2-2: (TS20, RNA in situ) PMID:16571630
- Foxf1: (TS20, knock-in reporter) PMID:12711542
- Crh: (TS20, immunohistochemistry) PMID:10619566
- Lmx1a: (TS20, knock-in reporter) PMID:21440093; (TS20, RNA in situ) PMID:20498066; 1 more
- Irx2: (TS19, RNA in situ) PMID:11520674
- Inpp5f: (TS20, RNA in situ) PMID:15964807
- Gli3: (TS20, western) PMID:16571630; (TS20, RNA in situ) PMID:8150204
- Lhx1: (TS20, RNA in situ) PMID:18498101; (TS20, immunohistochemistry) PMID:18522874; 4 more
- Crabp1: (TS19, RNA in situ) PMID:11860520; (TS20, RNA in situ) PMID:11860520
- E2f5: (TS20, immunohistochemistry) PMID:16172982
- Chd2: (TS20, RNA in situ) PMID:30277262
- H2-M3: (TS20, RNA in situ) PMID:26040564
- Wls: (TS20, knock-in reporter) PMID:25209290
- Cux1 (cut-like homeobox 1): (TS20, RNA in situ) PMID:8840273
- Cdh4: (TS20, immunohistochemistry) PMID:8612964
- Ano1: (TS20, RNA in situ) PMID:19059364
- Irx4: (TS19, RNA in situ) PMID:11520674
- Pou3f2: (TS20, immunohistochemistry) PMID:35935334
- Pomt1: (TS20, RNA in situ) PMID:17456771
- Ebf1: (TS20, RNA in situ) PMID:17151198
- Ipo9 (importin 9): (TS19, immunohistochemistry) PMID:23605716
- Slk (STE20-like kinase): (TS20, immunohistochemistry) PMID:12480135
- Igfbpl1: (TS20, RNA in situ) PMID:17175204
- Bcat1: (TS20, RNA in situ) PMID:17150414
- Ebf2: (TS20, RNA in situ) PMID:9211912
- Hey1: (TS20, RNA in situ) PMID:10415358
- Il17rd: (TS20, RNA in situ) PMID:11960706
- Slc4a10: (TS20, RNA in situ) PMID:15567717
- Pafah1b3: (TS19, RNA in situ) PMID:22522921
- Pou3f1: (TS18, RNA in situ) PMID:35935334; (TS18, immunohistochemistry) PMID:35935334; 1 more
- Shh: (TS20, RNA in situ) PMID:16571630
- Fgfr1: (TS20, RNA in situ) PMID:19544582; (TS20, RT-PCR) PMID:19544582
- Wnt1 (WNT family member 1): (TS19, RNA in situ) PMID:17151198; (TS19, RNA in situ) PMID:9733573; 1 more
- Lhx5: (TS20, RNA in situ) PMID:18498101; (TS19, immunohistochemistry) PMID:18522874; 3 more
- Tmlhe: (TS20, RNA in situ) PMID:17408883
- Shc4: (TS20, RNA in situ) PMID:22948967
- Dcx: (TS19, RNA in situ) PMID:10399932; (TS20, RNA in situ) PMID:10399932
- Fzd1: (TS20, RNA in situ) PMID:17582687
- Insm1 (insulinoma-associated 1): (TS20, immunohistochemistry) PMID:23669529
- Gabpb1: (TS20, RNA in situ) PMID:15656975
- Nav2 (neuron navigator 2): (TS20, RNA in situ) PMID:32081718
- Dscaml1: (TS20, RNA in situ) PMID:12051741
- Mki67: (TS20, immunohistochemistry) PMID:29298325
- Sox2: (TS20, immunohistochemistry) PMID:18522874
- Fgfrl1 (fibroblast growth factor receptor-like 1): (TS20, RNA in situ) PMID:19544582
- Rara: (TS20, RT-PCR) PMID:14967906
- Lepr: (TS20, RNA in situ) PMID:10854577
- Prex1: (TS20, RNA in situ) PMID:15858067
- Atm: (TS19, RNA in situ) PMID:9697112
- Lamc1: (TS18, immunohistochemistry) PMID:22222602
- Mcts2: (TS20, RNA in situ) PMID:24063864
- Llgl1: (TS20, immunohistochemistry) PMID:38526932
- Isl1: (TS20, RNA in situ) PMID:16571630
- Spry4 (sprouty RTK signaling antagonist 4): (TS20, RNA in situ) PMID:11731251
- Fgf18: (TS20, RNA in situ) PMID:19544582
- Ezr: (TS19, RNA in situ) PMID:15465499; (TS20, RNA in situ) PMID:15465499
- Postn: (TS20, immunohistochemistry) PMID:18040074
- Acvr1: (TS20, RNA in situ) PMID:7577669
- Zbtb16: (TS20, RNA in situ) PMID:7623123
- Zfp24: (TS20, RNA in situ) PMID:18096443
- Nphs1 (nephrosis 1, nephrin): (TS20, RNA in situ) PMID:19887377; (TS20, RT-PCR) PMID:19887377
- Stat3: (TS20, western) PMID:15366002
- Dach1: (TS20, RNA in situ) PMID:10502109
- Snca: (TS20, immunohistochemistry) PMID:19885730
- Tubb3: (TS20, immunohistochemistry) PMID:25528224; (TS20, immunohistochemistry) PMID:12480135
- Fzd10 (frizzled class receptor 10): (TS20, RNA in situ) PMID:19056517; (TS20, RNA in situ) PMID:17582687
- Pax5: (TS19, RNA in situ) PMID:1283313
- Reln: (TS20, RNA in situ) PMID:9337136
- Fgfr2: (TS20, RT-PCR) PMID:19544582; (TS20, RNA in situ) PMID:19544582
- Pou2f2: (TS20, RNA in situ) PMID:1550677
- Nrp1: (TS20, immunohistochemistry) PMID:10409677
- Mir344c (microRNA 344c): (TS19, RNA in situ) PMID:27034842
- Ctnna2: (TS18, immunohistochemistry) PMID:8174789
- Klf16: (TS20, RNA in situ) PMID:11744383
- Mirlet7d: (TS19, RNA in situ) PMID:31653921
- Rxra: (TS20, RT-PCR) PMID:14967906
- Fgf8: (TS20, RNA in situ) PMID:19544582
- Runx1t1: (TS20, RNA in situ) PMID:19618476
- Hes5: (TS19, RNA in situ) PMID:18498101; (TS19, RNA in situ) PMID:20547764; 2 more
- Aimp1: (TS18, RNA in situ) PMID:10878614
- Otp: (TS20, RNA in situ) PMID:7913821
- Dmbx1: (TS20, RNA in situ) PMID:12175515
- Plac1: (TS20, RNA in situ) PMID:24014101
- Tsc22d4: (TS20, RNA in situ) PMID:15895388
- Tbr1: (TS20, immunohistochemistry) PMID:21592321
- Lamc2: (TS18, immunohistochemistry) PMID:22222602
- Sox11: (TS19, RNA in situ) PMID:37365500
- Gtf2ird1: (TS19, immunohistochemistry) PMID:12971990; (TS20, immunohistochemistry) PMID:12971990
- Sgpl1: (TS20, immunohistochemistry) PMID:23041657
- Gabpa: (TS20, RNA in situ) PMID:15656975
- Podxl2: (TS20, RNA in situ) PMID:15953540
- Plagl1: (TS18, immunohistochemistry) PMID:21592321; (TS20, immunohistochemistry) PMID:21592321
- Gad1: (TS19, RNA in situ) PMID:10931484; (TS20, RNA in situ) PMID:10931484
- Pax2: (TS19, RNA in situ) PMID:1283313; (TS20, RNA in situ) PMID:18498101; 3 more
- Spon1: (TS20, RNA in situ) PMID:10409509
- Prkcq: (TS20, RNA in situ) PMID:11335134
- Id2: (TS20, RNA in situ) PMID:7637581; (TS20, RNA in situ) PMID:8224536
- Farp2: (TS20, RNA in situ) PMID:12935915
- Btg2: (TS20, RNA in situ) PMID:18195048
- Spock1: (TS20, RNA in situ) PMID:10640720
- Rapgef5: (TS20, RNA in situ) PMID:14643017
- Bmpr1b: (TS20, RNA in situ) PMID:7750489
- Kpnb1: (TS19, immunohistochemistry) PMID:23605716
- Kirrel2: (TS20, immunohistochemistry) PMID:20004188; (TS20, RNA in situ) PMID:19887377; 3 more
- Tgif1: (TS20, RNA in situ) PMID:8901052
- Pafah1b1: (TS19, RNA in situ) PMID:22522921
- Sost: (TS20, knock-in reporter) PMID:23994639
- Chd8: (TS20, RNA in situ) PMID:30277262
- Gli1 (GLI-Kruppel family member GLI1): (TS20, RNA in situ) PMID:16571630
- Cdh1: (TS20, immunohistochemistry) PMID:1295725; (TS20, immunohistochemistry) PMID:20004188
- Suv39h1: (TS20, RNA in situ) PMID:10202156
- Olig2: (TS19, immunohistochemistry) PMID:26940020; (TS19, immunohistochemistry) PMID:24594479; 2 more
- Pdgfc: (TS20, knock-in reporter) PMID:35876806
- Fzd2: (TS20, RNA in situ) PMID:17582687
- Abhd14a: (TS20, RT-PCR) PMID:14667578
- Etv5: (TS20, RNA in situ) PMID:19544582
